# positive regulation of G2/MI transition of meiotic cell cycle

Organism: Drosophila melanogaster
Source: Gene Ontology annotations
Aspect: biological process
Evidence codes: IBA biological aspect of ancestor

Any signaling pathway that activates or increases the activity of a cell cycle cyclin-dependent protein kinase to modulate the switch from G2 phase to MI phase of the meiotic cell cycle.

Genes annotated directly (2):
- stg (string): involved in, IBA
- twe (twine): involved in, IBA

Identifier: GO:0110032
Parent terms: is a regulation of G2/MI transition of meiotic cell cycle; is a positive regulation of meiotic cell cycle phase transition; is a positive regulation of cell cycle G2/M phase transition
Regulates: positively regulates G2/MI transition of meiotic cell cycle
